# ADARB1

Organism: Homo sapiens
Source: miEAA, miRTarBase mature

microRNAs (10):
hsa-miR-148a-3p hsa-miR-34a-5p hsa-miR-124-3p hsa-miR-93-5p hsa-miR-140-3p hsa-miR-26b-5p hsa-miR-130b-3p hsa-miR-218-5p hsa-miR-193b-3p hsa-miR-17-5p
